Organism: Homo sapiens
Source: ChEA3 tissue library, lung
Content: genes co-expressed with the factor in samples of this tissue

Co-expressed genes (300):
CTB-60B18.22, TFAP2A, CT62, DHX37, GBX2, NOP2, AURKB, CTPS1, WDR4, RCC1, TROAP, CDCA3, LRPPRC, CCDC137, RTEL1, DNAJC11, MAP3K14, HNRNPAB, MYBBP1A, DDX27, GAPDH, ALOXE3, DDX12P, RAD54L, HJURP,
PITX3, SACK1D, RP11-474G23.1, MCIDAS, CALR3, TRAIP, PPAN, ACAD9, DAP3, SMG5, AC006486.9, GPHN, CHTF18, VAX2, CTD-2139B15.1, RRM2, GSS, AC005307.3, ARTN, AJM1, KREMEN2, BCL2L12, PUS7, RAD51AP1, MECR,
RP11-22B23.1, PKMYT1, RP11-475E11.9, KIFC1, RRP9, WDR70, REEP4, MELK, RP11-109L13.5, RP11-49P4.7, BRME1, PSMD1, UFSP1, RPS6KB2, ATXN7L2, GARIN5A, CDCA2, OR10AE3P, PTCD3, PUS1, AC145212.1, GATA4, DDX31, PXN, CTB-60B18.23,
SHC1, RFC5, CDC6, PDSS1, AC006538.4, UBE2S, BOLA2P1, NDOR1, DBF4B, CDCA8, PMS2P1, HROB, KHDC4, INCENP, FANCA, KIF4B, EXOSC3, USP5, CIP2A, BUB1, PEX14, UTP14A, PWP2, RP5-862P8.3, RBM19,
ISL2, HNRNPA2B1, PRICKLE1, H2BC13, C19orf81, TAF13, RRP7BP, CKS1B, CTB-14A14.2, DAMA-236L13.20, UBE2C, REXO4, ZNF282, ZNRF2P3, UNCX, CDC20, TEDC1, H2AC10P, HAPLN2, SLC16A1, RPS21, AF131216.1, POLR2A, ABCC11, H2AC3P,
RBM15, MCM10, WRAP53, NMT1, OR8B9P, NOP58, SNRPA, TEKT4P2, ADRA2C, DIAPH3, TMEM259, WT1, KLF2P3, SLC45A1, FZR1, DDN, FANCG, FOXL2, YBX3, NAGS, LNP1, TRPC4AP, PFDN6, EMG1, RP11-977G19.10,
ADGRF3, PLEKHN1, HOXD11, EIF5A, PTBP1, LARS2, UBE2T, POLR1E, RP11-77K12.1, ESX1, ZNF786, CDC45, ADCK5, MYBL2, RMND1, CACTIN, CLNS1A, FBF1, VARS1, AC141586.5, LAMA3, MMP17, IGF2BP3, ID3, HCG4P5,
PDCD11, ORC1, USP39, NOC2L, MAPKAP1, IQGAP3, CDK8, TCHH, KCNK15, ZNF653, AC004987.10, CLPB, NCAPG2, NCAPH, IGHMBP2, ELAC2, NPM3, PANK4, C1orf122, DCAF15, ANAPC7, KCTD13, SRSF2, NOM1, CCDC71,
CCR10, XXBAC-BPG246D15.9, TFPI2, WDR62, SART3, NCAPD2, LAMB3, TRIM37, RTKN, CCDC61, PPAT, ERCC6L, PMS2P4, METTL1, PMS2, FBXL6, ISYNA1, NUP43, PPP4R4, CCDC142, THOP1, TRMT61A, TRAP1, ALYREF, AURKA,
MYO19, TEDC2, CLTA, EZH2, BYSL, TWNK, TOE1, CROCCP2, TIMM44, PTPN1, DEPDC1B, SYCP2L, VSIG8, CRH, RFC3, UHRF1, ASPHD1, RIPPLY2, HGS, ABCF1, LAMC2, NPM1, H2BC7, NOC4L, SLC5A6,
AFG3L2, DNAAF19, RBM39, KIF2C, CEP85, DLX2, ANKRD63, PRDM13, ST7L, WDR3, MBD1, PRKDC, ZC3HC1, TMEM217, MAGOH, C5orf34, MAGOHB, TGIF1, H3C8, SRSF9, H2AC11, CTC-512J12.6, TICRR, RNGTT, ODF2,
AC018712.2, ERI3, PHOSPHO2, MSH2, MNAT1, TBX20, SEMA4D, ZNF696, U2AF2, CDK11B, DOHH, TRAPPC14, RP11-96L14.8, PHF20, GTF2H4, TAF15, NOL10, CTU2, POLR3B, PEAR1, RBM14-RBM4, NUP35, RP1-169K13.3, H4C16, NUDC

Transcription factor: TEAD4 (TEA domain transcription factor 4)
